Gene set: GOBP_ARTERY_SMOOTH_MUSCLE_CONTRACTION
Species: Homo sapiens
Database: MSigDB 2026.2.Hs, GO biological process
Description: artery smooth muscle contraction
Exact source: GO:0014824

Members (6):
- CALHM5 (calcium homeostasis modulator family member 5)
- CD38 (CD38 molecule)
- EDN1 (endothelin 1)
- EDN2 (endothelin 2)
- EDNRA (endothelin receptor type A)
- HTR2A (5-hydroxytryptamine receptor 2A)
